Gene list: calcium-dependent phospholipase a2 activity
Species: Homo sapiens
Database: Harmonizome dataset GO Molecular Function Annotations 2015
Description: Catalysis of the reaction: phosphatidylcholine + H2O = 1-acylglycerophosphocholine + a carboxylate. This reaction requires Ca2+. (Gene Ontology, GO_0047498)
Link: http://amigo.geneontology.org/amigo/term/GO:0047498
Set type: molecular function

Genes (7):
PLA2G4F, PLA2G12A, PLA2G5, PLA2G4A, PLA2G3, PLA2G1B, PLA2G2A
